chr20 34990376 34990472
Homo sapiens, miEAA, miRBase Cluster precursor

microRNAs (2):
- hsa-mir-499b
- hsa-mir-499a
